Organism: Danio rerio
Source: ZFIN single-gene phenotypes, by affected structure or process
Aspect: zebrafish anatomy

Genes whose perturbation gives this phenotype (5):
- mir15a-1 (microRNA 15a-1): (aplastic) WT + MO1-mir15a-1 ZDB-PUB-090511-8
- atp1b2b (ATPase Na+/K+ transporting subunit beta 2b): (malformed) AB + MO3-atp1b2b ZDB-PUB-080922-14
- ext2 (exostosin glycosyltransferase 2): (increased amount) ext2<tw25e/tw25e> ZDB-PUB-220914-11
- adgrg6 (adhesion G protein-coupled receptor G6): (increased amount) adgrg6<fr24/fr24> ZDB-PUB-190611-12; (increased amount) adgrg6<tb233c/tb233c> ZDB-PUB-190611-12; (swollen) adgrg6<fr24/fr24> ZDB-PUB-190611-12; 1 more
- eya4 (EYA transcriptional coactivator and phosphatase 4): (malformed) AB + MO1-eya4 ZDB-PUB-080922-14; (malformed) AB + MO2-eya4 ZDB-PUB-080922-14

Phenotype: pillar of the posterior semicircular canal
Pillar of the semicircular canal around whose perimeter runs the posterior semicircular canal.
Identifier: ZFA:0007056
Synonyms: posterior hub of the semicircular canal; posterior pillar; posterior pillar of the semicircular
Parent terms: is a pillar of the semicircular canal; part of posterior semicircular canal
